# POU2F1 (POU class 2 homeobox 1)

Organism: Homo sapiens
Source: ChEA3 tissue library, lymphatic
Content: genes co-expressed with the factor in samples of this tissue

Co-expressed genes (300):
BRWD3, TNRC6B, USP34, ASH1L, NIPBL, SFT2D2, ELK4, CCDC30, PIKFYVE, NIN, SETD2, UBR5, BPTF, ZNF675, CEP350, USF3, FRK, CHD2, MED13, MARF1, LCLAT1, MAP3K2, AGO3, ARID1B, KIAA1328,
MYCBP2, RBM33, PRRC2C, VPS13D, NSD1, MIPOL1, NOPCHAP1, ZNF585B, CREBBP, SMG1, PHC3, BOD1L1, MGA, RSF1, BIRC6, RPAP2, CLN5, AGO1, EP300, SMCHD1, UBXN7, ASXL2, CCDC125, SSH2, CNOT1,
HTT, RP11-274B21.1, TCF20, ZNF264, TMEM212, ZFP14, PCDHA4, PCF11, KANSL1, GRK3, ZNF652, RNF169, SETD5, ZNF814, SHISA9, FRYL, CAMK1D, ZBTB37, C12orf76, FOXK1, ZNF431, KDM5A, KPNA5, CDK13, NOL9,
ALMS1, ZNF37A, TUT4, ZNF587, UBR4, BRD10, CEP295, FAM228B, TREML2, HELB, SCAF8, VPS13C, ZNF506, RC3H1, KMT2C, ZC3H11D, CLASP1, RPRD2, USP24, PWWP2A, UBN2, TET2, SPEN, KMT2A, NSD3,
BLOC1S6, DMXL1, TMEM131, AFTPH, FAM241A, ETV6, KMT2D, TRRAP, SETX, DICER1, PHF3, JMJD1C, ADAMTSL3, BCL2, UNC80, PIAS1, MBD5, INO80D, AVL9, TLR6, SMCR8, TLR7, RREB1, ZNF471, VPS13B,
PRR14L, ATXN1, ACOT11, ZBTB39, TMEM154, SOD2, SLC12A6, ZNF788P, GSK3B, ALPK1, TNRC6A, TLE3, LRCH3, C12orf42, SP1, TRIM38, FAM117B, AL023806.1, DENND4A, TMEM182, ZNF124, NCOA1, ZNF8, MDN1, PRPF8,
RP11-397P13.6, SON, STK33, CHST11, ADNP, REL, ZNF493, ITPR1, ATP9B, ZZEF1, INTU, ICE1, TMEM268, CHD7, ZNF445, BAZ2A, COA1, KAT6A, ANKHD1, RP11-568G11.4, MAVS, ZNF850, NRDE2, AFF1, ARID1A,
GABPB2, SULT1B1, KDM3B, TMEM45A, LNPEP, ARID2, MARCHF1, RP11-201O14.1, RESF1, BRWD1, GNPTAB, HIVEP1, ZBTB25, TBC1D8B, SLC35E3, RP11-473O4.1, TCP11L2, FBXL20, FSIP2, NR2C2, HTN1, SPG11, OLA1P3, SIPA1L1, ZBTB34,
PRKCB, CNTRL, ZNF470, CBL, KIAA1958, SCAF11, EFCAB3, CHD9, KLHL24, ZNF621, ZNF844, MYLK3, RASEF, NCOA3, ZNF430, FCHSD2, PCM1, UGT8, RP11-307A17.2, SIMC1, FAABTP, ZNF713, ARFGEF1, DDX6, GSTO2,
CDK12, MDM4, DOCK11, CFLAR, LCOR, WAPL, ZNF382, GMEB1, HNRNPA1P54, CYB5R5, ZNF549, ATM, RELCH, TBC1D5, CTD-2245F17.3, NXNL2, CDKL5, ZNF623, EYS, ZNF737, RFX7, HLA-DQA1, SMAD2, DNM1P47, ZNF611,
TBL1X, DENND5B, ZBTB20, SBNO1, IKZF3, RAB30, LRCH1, COBLL1, SUDS3, FAM13B, ZBTB24, TEX9, CEP97, ORC4, NEDD4, CHD8, ZNF440, RAD51D, UTP14C, SETD1B, ZNF791, LRIG2, ZFC3H1, ITSN2, FBXW7,
ZKSCAN1, SYNE2, DIP2B, ZNF793, STRBP, ZNF141, MTPAP, LPAR5, WDPCP, ZCCHC2, ZNF253, SNX30, LARP4B, TLK2, TET3, USP6NL, NF1, CBX5, ZNF439, ATXN3, ABHD12B, DOCK8, ACVR2B, MORC4, TULP4
